microRNA set: Notch binding (GO:0005112)
Species: Mus musculus
Database: miEAA, GO Annotations indirect mature

microRNAs (62):
- mmu-miR-329-3p
- mmu-miR-421-3p
- mmu-miR-9-5p
- mmu-miR-362-3p
- mmu-miR-146a-3p
- mmu-miR-3087-3p
- mmu-miR-1187
- mmu-miR-425-5p
- mmu-miR-500-3p
- mmu-miR-466i-3p
- mmu-miR-466e-5p
- mmu-miR-301b-3p
- mmu-miR-351-5p
- mmu-miR-466f-3p
- mmu-miR-26a-5p
- mmu-miR-1197-3p
- mmu-miR-34a-3p
- mmu-miR-501-3p
- mmu-let-7b-5p
- mmu-miR-466m-3p
- mmu-miR-7b-5p
- mmu-miR-466i-5p
- mmu-miR-146b-5p
- mmu-miR-19b-3p
- mmu-miR-1958
- mmu-miR-124-5p
- mmu-miR-199b-3p
- mmu-miR-3089-5p
- mmu-miR-146a-5p
- mmu-miR-139-5p
- mmu-miR-543-3p
- mmu-miR-466l-5p
- mmu-miR-5135
- mmu-miR-804
- mmu-miR-466a-5p
- mmu-miR-34b-5p
- mmu-miR-3471
- mmu-miR-3082-5p
- mmu-miR-1929-5p
- mmu-miR-1192
- mmu-miR-466d-5p
- mmu-miR-150-5p
- mmu-miR-466o-3p
- mmu-miR-34a-5p
- mmu-miR-34c-5p
- mmu-miR-672-5p
- mmu-miR-17-5p
- mmu-miR-125b-5p
- mmu-miR-466q
- mmu-miR-466p-5p
- mmu-miR-124-3p
- mmu-miR-15a-5p
- mmu-miR-380-3p
- mmu-miR-3098-5p
- mmu-miR-467f
- mmu-miR-1195
- mmu-miR-125a-5p
- mmu-miR-16-5p
- mmu-miR-466k
- mmu-miR-363-5p
- mmu-miR-181a-5p
- mmu-miR-495-3p
